microRNA set: SIX4
Species: Homo sapiens
Database: miEAA, miRTarBase mature

microRNAs (122):
hsa-miR-548o-5p, hsa-miR-130b-3p, hsa-miR-548w, hsa-miR-5189-5p, hsa-miR-3152-5p, hsa-miR-4423-5p, hsa-miR-6514-5p, hsa-miR-144-3p, hsa-miR-548am-3p, hsa-miR-548d-5p, hsa-miR-6787-3p, hsa-miR-6504-5p, hsa-miR-122b-5p, hsa-miR-6817-3p, hsa-miR-30b-5p, hsa-miR-30a-5p, hsa-miR-7849-3p, hsa-miR-4794, hsa-miR-656-5p, hsa-miR-548j-5p, hsa-miR-548x-3p, hsa-miR-198, hsa-miR-365b-3p, hsa-miR-548h-3p, hsa-miR-548t-3p,
hsa-miR-6873-3p, hsa-miR-4645-5p, hsa-miR-6860, hsa-miR-3151-3p, hsa-miR-548bb-5p, hsa-miR-6771-3p, hsa-miR-6869-5p, hsa-miR-548i, hsa-miR-548ay-5p, hsa-miR-3064-5p, hsa-miR-30d-5p, hsa-miR-548ap-5p, hsa-miR-320a-3p, hsa-miR-196a-3p, hsa-miR-496, hsa-miR-548ab, hsa-miR-6849-5p, hsa-miR-3912-5p, hsa-miR-1285-3p, hsa-miR-30e-5p, hsa-miR-548ae-3p, hsa-miR-548ap-3p, hsa-miR-101-3p, hsa-miR-548y, hsa-miR-4727-3p,
hsa-miR-4252, hsa-miR-548z, hsa-miR-1279, hsa-miR-1227-3p, hsa-miR-766-3p, hsa-miR-548ak, hsa-miR-4793-3p, hsa-miR-548a-5p, hsa-miR-7110-3p, hsa-miR-4670-3p, hsa-miR-548ah-3p, hsa-miR-548c-3p, hsa-miR-4641, hsa-miR-4673, hsa-miR-548b-5p, hsa-miR-6720-5p, hsa-miR-548c-5p, hsa-miR-2682-3p, hsa-miR-410-3p, hsa-miR-3681-5p, hsa-miR-548am-5p, hsa-miR-548aj-3p, hsa-miR-559, hsa-miR-5583-5p, hsa-miR-548bb-3p,
hsa-miR-548aq-5p, hsa-miR-153-3p, hsa-miR-548ad-5p, hsa-miR-548ac, hsa-miR-124-3p, hsa-miR-548j-3p, hsa-miR-7703, hsa-miR-6836-3p, hsa-miR-5586-3p, hsa-miR-192-5p, hsa-miR-548aa, hsa-miR-548az-5p, hsa-miR-548t-5p, hsa-miR-6504-3p, hsa-miR-548d-3p, hsa-miR-582-5p, hsa-miR-605-5p, hsa-miR-548n, hsa-miR-188-3p, hsa-miR-4668-3p, hsa-miR-3187-5p, hsa-miR-548ar-5p, hsa-miR-3942-3p, hsa-miR-548h-5p, hsa-miR-939-3p,
hsa-miR-365a-3p, hsa-miR-885-5p, hsa-miR-508-5p, hsa-miR-432-3p, hsa-miR-6781-3p, hsa-miR-3129-3p, hsa-miR-4724-5p, hsa-miR-215-5p, hsa-miR-548aq-3p, hsa-miR-149-5p, hsa-miR-19b-3p, hsa-miR-612, hsa-miR-4460, hsa-miR-4653-3p, hsa-miR-661, hsa-miR-548au-5p, hsa-miR-30c-5p, hsa-miR-548as-5p, hsa-miR-6512-3p, hsa-miR-664a-5p, hsa-miR-548ae-5p, hsa-miR-6849-3p
